fascia adherens
Mus musculus, Gene Ontology annotations

A cell-cell junction that contains the transmembrane protein N-cadherin, which interacts with identical molecules from neighbouring cells to form a tight mechanical intercellular link; forms a large portion of the intercalated disc, the structure at which myofibrils terminate in cardiomyocytes.

Identifier: GO:0005916
Parent terms: is a cell-cell junction; part of intercalated disc
Aspect: cellular component
Evidence codes: IBA biological aspect of ancestor; IDA direct assay; IEA electronic annotation; ISO sequence orthology; ISS sequence or structural similarity

Genes annotated directly (13):
- Dsp (desmoplakin): located in, ISO; IEA
- Nrap (nebulin-related anchoring protein): located in, IDA PMID:11732910; IDA PMID:15765519; IDA PMID:9295142
- Gja1 (gap junction protein, alpha 1): located in, IDA PMID:11732910; ISO; IEA
- Sptan1 (spectrin alpha, non-erythrocytic 1): located in, IDA (part of cardiac muscle cell; part of left ventricle cardiac muscle) PMID:16481394
- Tln2 (talin 2): located in, IDA PMID:11732910
- Jup (junction plakoglobin): located in, ISO
- Vcl (vinculin): located in, IDA PMID:11732910; IDA (part of cardiac muscle cell; part of left ventricle cardiac muscle) PMID:16481394
- Actn1 (actinin, alpha 1): located in, IDA PMID:11732910
- Ctnna3 (catenin alpha 3): is active in, IBA | located in, IDA (part of cardiac muscle cell; part of heart) PMID:17535849; ISS; IEA; ISO
- Ctnnb1 (catenin beta 1): located in, IDA (part of cardiac muscle cell; part of left ventricle cardiac muscle) PMID:16481394
- Xirp1 (xin actin-binding repeat containing 1): located in, IDA (part of cardiac muscle myoblast; part of heart) PMID:10021346; IDA (part of cardiac muscle myoblast; part of heart) PMID:16708114
- Des (desmin): located in, IDA PMID:11732910
- Cdh2 (cadherin 2): located in, IDA PMID:11732910; ISO; IEA
